positive regulation of protein export from nucleus
Sus scrofa, Gene Ontology annotations

Any process that activates or increases the frequency, rate or extent of directed movement of proteins from the nucleus into the cytoplasm.

Identifier: GO:0046827
Synonyms: positive regulation of protein export from cell nucleus; positive regulation of protein export out of nucleus; positive regulation of protein transport from nucleus to cytoplasm; positive regulation of protein-nucleus export; up regulation of protein export from nucleus; up-regulation of protein export from nucleus
Parent terms: is a positive regulation of nucleocytoplasmic transport; is a regulation of protein export from nucleus; is a positive regulation of intracellular protein transport
Regulates: positively regulates protein export from nucleus
Aspect: biological process
Evidence codes: IEA electronic annotation

Genes annotated directly: involved in, IEA (9):
ZDHHC18 BAG3 GAS6 SIRT6 RAPGEF3 PRP4K MLLT6 XPO4 EMD
